Set: fat-soluble vitamin metabolic process
Species: Homo sapiens
Database: Harmonizome dataset GO Biological Process Annotations 2015
Description: The chemical reactions and pathways involving of any of a diverse group of vitamins that are soluble in organic solvents and relatively insoluble in water. (Gene Ontology, GO_0006775)
Link: http://amigo.geneontology.org/amigo/term/GO:0006775
Set type: biological process

Genes (32):
- TTPA (alpha tocopherol transfer protein)
- CUBN (cubilin)
- LRP2 (LDL receptor related protein 2)
- CYP24A1 (cytochrome P450 family 24 subfamily A member 1)
- VKORC1L1 (vitamin K epoxide reductase complex subunit 1L1)
- CYP4F2 (cytochrome P450 family 4 subfamily F member 2)
- BCO1 (beta-carotene oxygenase 1)
- RBP2 (retinol binding protein 2)
- CYP3A4 (cytochrome P450 family 3 subfamily A member 4)
- CYP26C1 (cytochrome P450 family 26 subfamily C member 1)
- PLTP (phospholipid transfer protein)
- FGF23 (fibroblast growth factor 23)
- CYP26B1 (cytochrome P450 family 26 subfamily B member 1)
- LGMN (legumain)
- CYP27A1 (cytochrome P450 family 27 subfamily A member 1)
- VKORC1 (vitamin K epoxide reductase complex subunit 1)
- CYP11A1 (cytochrome P450 family 11 subfamily A member 1)
- RLBP1 (retinaldehyde binding protein 1)
- ALDH1A2 (aldehyde dehydrogenase 1 family member A2)
- CBR1 (carbonyl reductase 1)
- CYP26A1 (cytochrome P450 family 26 subfamily A member 1)
- GC (GC vitamin D binding protein)
- UBIAD1 (UbiA prenyltransferase domain containing 1)
- RPE65 (retinoid isomerohydrolase RPE65)
- LRAT (lecithin retinol acyltransferase)
- RBP1 (retinol binding protein 1)
- CYP2R1 (cytochrome P450 family 2 subfamily R member 1)
- PPARD (peroxisome proliferator activated receptor delta)
- CYP4F12 (cytochrome P450 family 4 subfamily F member 12)
- CYP27B1 (cytochrome P450 family 27 subfamily B member 1)
- CYP4F11 (cytochrome P450 family 4 subfamily F member 11)
- CYP1A1 (cytochrome P450 family 1 subfamily A member 1)
